# lipase activity

Organism: Danio rerio
Source: Gene Ontology annotations
Aspect: molecular function
Evidence codes: IBA biological aspect of ancestor; IEA electronic annotation; ISS sequence or structural similarity

Catalysis of the hydrolysis of a lipid.

Genes annotated directly (3):
- abhd11 (abhydrolase domain containing 11): enables, ISS
- fam135b (family with sequence similarity 135 member B): enables, IBA
- fam135a (family with sequence similarity 135 member A): enables, IBA

Genes annotated directly: enables, IEA (9):
lipcb, lipea, lipeb, lipia, lipib, lpl2a, lplb, pla1a, plb1

Further genes annotated to more specific terms (76):
plcl2, cel.2, plcb4b, phospho1, cel.1, enpp2l, smpd1, enpp7.2, pld2, enpp7.1, smpdl3a, rarres3, plcd3b, pla2g4c, plaat1l.1, zgc:101699, plbd1b, plcd3a, si:ch211-260p9.3, pla2g6, si:ch211-117n7.6, pla2g4f.2, smpdl3b, plcb1l, smpd2b,
plcd1b, zmp:0000000629, plcl1, plaat1l.2, plcd4b, pla2g4aa, pla2g4ab, plaat1, pld1b, plcd4a, pla2g1b, daglb, si:ch211-168k14.2, smpd5, plcb1, proca1, plch2a, abhd8a, pla2g4f.1, plcb4a, abhd15b, pnpla8, pld1a, pla2g4cl1, notum1a,
abhd12, plch2b, plcb3, ddhd1b, abhd4, pld6, dagla, pnpla7b, plce1, smpd2a, pla2g3, pla2g12b, napepld, si:dkey-177p2.18, abhd5b, pnpla2, pnpla6, abhd2b, abhd6a, smpd4, si:ch73-55i23.1, gdpd3b, plcb2, plch1, abhd6b,
abhd2a

Identifier: GO:0016298
Parent terms: is a hydrolase activity, acting on ester bonds
Child terms with annotated genes: sterol ester esterase activity (4); triacylglycerol lipase activity (13); monoacylglycerol lipase activity (8); diacylglycerol lipase activity (3); phospholipase activity (72)
